Organism: Schizosaccharomyces pombe
Source: PomBase single-locus phenotype annotations

Genes whose perturbation gives this phenotype (2):
- mamRNA: mamRNA(11-510)delta (partial_nucleotide_deletion, Not assayed or wild type, microscopy) PMID:40185772
- snR107: snR107-ASE2mut (nucleotide_mutation, Not assayed or wild type, microscopy) PMID:40185772; snR107-ASE1mut (nucleotide_mutation, Not assayed or wild type, microscopy) PMID:40185772; snR107-kloopmut (nucleotide_mutation, Not assayed or wild type, microscopy) PMID:40185772

Further genes annotated to more specific terms (3):
- clr4 (histone lysine H3-K9 methyltransferase (Suv39) Clr4)
- sme2 (ncRNA)
- ter1 (ncRNA)

Phenotype: normal RNA localization
A cell phenotype in which the localization of an RNA in a cell is normal (i.e. indistinguishable from wild type).
Identifier: FYPO:0003058
Synonyms: normal cellular RNA localisation; normal cellular RNA localization; normal RNA localisation
Parent terms: is a normal cellular process; is a RNA localization phenotype
Child terms with annotated genes: normal RNA localization to chromatin (2); normal RNA localization to nucleus (1)
